Organism: Homo sapiens
Source: ChEA3 tissue library, retina
Content: genes co-expressed with the factor in samples of this tissue

Co-expressed genes (300):
ZNF140, RP4-777O23.3, ZNF189, YAE1, PPIEL, OSGEPL1, ZFP37, AC125232.1, ZNF250, ZFP2, SETDB1, ZKSCAN7, C1QTNF3-AMACR, THAP9, ZNF214, TMEM216, ZNF22, RP11-611L7.2, ADAM1B, RASA4CP, RP11-562I5.1, ASTE1, SRSF12, ZNF197, PURG,
ERMARD, WDR19, IQCC, ARMH1, KANSL3, TRIM24, ZFP69, MASP2, ZNF3, AP4B1, EFCAB7, TADA1, SECISBP2, ZSCAN26, ZMYM4, KLHL7, CFAP206, RP4-635E18.9, TMEM168, AC068134.10, ZBTB10, TSTD2, VPS8, USPL1, ZBTB39,
NSUN6, ZBTB26, C1orf50, RP4-665N4.4, ING5, ZNF454, ZNF502, BUD13, ZNF322, TMEM218, RSPH9, AGK, ZNF691, WDR48, AUH, ZNF10, ZBTB5, LYSMD1, ZNF184, MTERF2, TFDP2, CDH12P2, RP11-488L18.6, ZNF589, WDR33,
ZSCAN9, ZNF32, PIGF, TTC23L, ZNF438, ZNF84, DCTN4, TAFA2, SEPSECS, STOX2, WDR91, MTF2, CNOT10, REV1, CCNT2, RP11-15K19.2, CBR4, KCNMB4, ZMYM2, ZBED8, RNF122, AKAP7, RPSAP41, ZDHHC11, KANSL2,
NRARP, TEKT2, GPHRB, VPS50, LZTFL1, ADGRA3, ANKRD49, ZNF138, NEK3, CCT6A3P, CD207, RBM4B, ADGRL2, ZNF572, C9orf72, CASD1, RP11-467H10.1, AASDH, RIT1, GTF2IRD2B, PMS1, RP11-848G14.2, MRPS31P4, PCDHB3, SSBP2,
ZSCAN25, RP3-382I10.3, ELP1, RP11-488L18.3, CRACD, ZNF354A, DCAF16, SMARCA5, MAPK8, RBBP4, RP11-553K23.2, MINDY3, METTL14, CREB3L4, RP11-136C24.3, ELMOD2, IQCB1, ING4, TRAPPC11, RP3-382I10.7, P2RY12, CDCA4P1, MAPK15, PTGES3P2, RAMACL,
TAS2R10, ZBED8L, ZFYVE16, SLC35E2B, MATR3, KBTBD6, ZNF484, PGBD1, RPL7, RP5-966M1.6, SIRT4, ATXN7L2, ZNF251, AGAP4, GRIP1, RFX3, IMMP1L, ACVR2B, MED7, TRIM71, NUP35, EIF3EP1, PROKR1, IFT56, NAA16,
PCDHB15, RPL21P54, N4BP2, POGK, E2F5, CEP68, EIF4A2, CYP2R1, MED23, FIGLA, MIER3, TAS2R5, AK3P3, SVBP, TIGD3, CETN3, SF3B1, SUPT3H, FAM184A, TMEM260, ZNF517, SLC16A9, TRIM45, CCL27, DEUP1,
CAND1, CTAGE3P, CAVIN4, ADGRB3, PELI1, MYCL, MSH4, RP11-524C21.1, NBPF12, AC024937.6, YEATS2, TMEM169, ZNF436, KMT5B, ENKUR, FAM117B, TAF11, GSTA4, B3GALT1, RP11-213G2.3, CYP2C8, ABCA11P, OR9K1P, AGER, MAEL,
AGAP9, BEND5, LMBR1L, FAM13B, AC011290.5, BKGD, THAP2, ZNF879, SP3, SPAST, MTRF1, POLB, ZMYM5, CYP7B1, PABPC1P7, NEUROG2, DNAJC24, KDM3B, ARL5B, ABI2, UBR5, FZD5, RP11-168A11.4, ANKRD20A2P, ZNF740,
TPTE2P1, CCNA1, RP11-1305N21.3, RNF175, RP11-3B12.4, ELF2, MAML3, MPRIPP1, ZNF670, WDR27, MARCHF8, MEIS1, STRIP1, DDX59, ASPRV1, MED28, C8orf44, CCDC174, TRAM1L1, HSF2, NDUFAF7, RP11-496H1.1, MUTYH, KIDINS220, RSBN1,
PRPF3, RPL12P30, ACTR8, RP11-248C1.3, CLHC1, MAB21L1, SENP7, CIB4, NSUN7, AC008810.1, AL135745.1, TRIM60P18, CEP15, DLL1, LYG1, ARMC2, WTAP, NPY5R, TRIM13, ELOCP19, DMTF1, RPL30, RP11-155G14.5, TYW1B, CXCR4

Transcription factor: ZSCAN21 (zinc finger and SCAN domain containing 21)
